# YM 90709

Organism: Homo sapiens
Source: Probes & Drugs

Targets (16):
- IL5RA (interleukin 5 receptor subunit alpha): antagonist
- FFP: biochemical pActivity 5.5
- CYP1A2 (cytochrome P450 family 1 subfamily A member 2): biochemical pActivity 4.9
- RORC (RAR related orphan receptor C): biochemical pActivity 4.5
- CYP3A4 (cytochrome P450 family 3 subfamily A member 4): biochemical pActivity 4.6
- KMT2A (lysine methyltransferase 2A): biochemical pActivity 4.45
- CSF2RB (colony stimulating factor 2 receptor subunit beta): antagonist
- LEF: biochemical pActivity 6.0
- MEN1 (menin 1): biochemical pActivity 4.45
- ALOX15 (arachidonate 15-lipoxygenase): biochemical pActivity 4.9
- ALDH1A1 (aldehyde dehydrogenase 1 family member A1): biochemical pActivity 4.4
- KDM4E (lysine demethylase 4E): biochemical pActivity 5.35
- HPGD (15-hydroxyprostaglandin dehydrogenase): biochemical pActivity 4.3
- CASP7 (caspase 7): biochemical pActivity 4.6
- CASP1 (caspase 1): biochemical pActivity 4.5
- MAPT (microtubule associated protein tau): biochemical pActivity 5.1
